# FOXD4L6 (forkhead box D4 like 6)

Organism: Homo sapiens
Source: ChEA3 tissue library, urinary
Content: genes co-expressed with the factor in samples of this tissue

Co-expressed genes (300):
AC017104.4 TMEM183AP1 RPL22P5 WDR38 ACRV1 RP11-576N17.4 RP3-336K20__B.2 NANOGNBP3 PLAC8L1 GHC-602D8.2 RP4-597N16.1 RP11-460N20.7 HSFY3P MYL12BP1 CNTF FOXD4 RP11-38J22.2 RP5-891H21.5 TCEA1P4 RSPH4A RP11-751K21.1 CCDC116 IFIT1P1 RP1-292B18.1 MREGP1
MTFR2 FOXD4L4 CT45A11P FOXD4L1 CTRL POLR1C C9orf40 RP11-144H23.2 FNDC3CP NPM1P9 CATSPERQ RP11-320J16.1 PRG3 ATAD5 RP4-814D15.2 UCN PCLAF HUS1B SLC25A1P1 OR13I1P RP11-1021O19.2 RP11-49I11.3 KB-1410C5.1 AUNIP PHB1P5
PLA2G12AP1 OR2B2 DLX1 ARMC10 AURKB USP9YP10 FDPSP8 RP11-435P24.2 RP11-46D6.5 RP11-121C6.4 CMB9-22P13.1 RPL30P12 RP11-667M19.1 TRAIP PPAN PRSS37 PSMC3IP AC005682.6 CATSPER2P1 TEX56P DADB-127H9.10 RPL12P10 XXBAC-BPG111L9.8 CTB-161J7.2 NUP85
OVOL3 TOMM40 SAC3D1 OR2B6 PRR22 RP3-461F17.1 KRT8P41 VDAC1P4 RP11-365F18.3 CTD-2290C23.1 TEDC1 FAM209A HIGD1C AC005752.10 RP11-161H23.8 SAMD7 MRPL49P1 OR7A10 ZNF285BP EEF1A1P39 RPL34P22 RUVBL1 BUB3 RP11-109N23.6 RP11-304F15.5
CHRNA10 DYNLL1P2 MAP6D1 NTAN1P2 SLC24A5 RP11-8L18.2 ZWINT FAM216A RP11-820K3.2 KCNV2 AC005740.4 ZNF602P NAA10 PSMG3 BASP1P1 AC011742.5 ELAVL1 RPL23AP20 RCC1 C1orf216 KCTD9P3 POLA2 CAPN12 CDC45 CFAP119
RECQL4 DTYMK FANCA TIMM8A PKMYT1 RP11-617J18.1 RP11-224O19.5 SEPHS1P1 OR2H2 YY2 UBE2S MRPL12 RNASEH2A MRPL4 RP11-93O14.1 RAD54L XXBAC-BPG32J3.22 LAGE3 KB-1980E6.2 LAMTOR3P2 RP1-151B14.9 TROAP PLD6 HROB CDCA3
HMGB1P19 RAD51C KIF18A BORA BRIX1 RP11-583F2.6 OR6L1P LIN7B DDIAS BIRC5 RP1-72E17.2 MTFMT SETP17 GINS2 AL022345.7 AC012454.4 NEK2 FKBPL BPNT1 KLRC1 PHKG2 SLC25A19 TIPIN MTND5P22 VAX2
MRPS17 PYCR2 KCNG4 TBC1D10B RP11-359M6.2 RP11-317G22.2 ASIC3 POU4F3 PSMB2 INGX NME1 FBXW9 RP11-577H5.1 WDR62 STIL RFC2 SLC39A3 ADISSP MTND4P15 CCDC124 FCF1 CORT SMN2 CDCA5 RPL29P19
DBIP2 THOP1 ATAD3A WDR77 DSN1 MRPL37 RRS1 ASF1B BOP1 ZNF696 KRT8P39 JPT1 C16orf95 SPRYD7 RPS19P3 XIAP CBX3P3 RPL23AP12 PAXX CRYGD SPC24 SGO2 YWHAEP4 NFKBIB CCDC137
POLR1G NOP2 SLC25A14 CLN6 BYSL AC090286.2 ZSCAN4 POLE3 TEDC2 CEP55 RP11-231P20.5 RPUSD3 TAS2R5 PIGW OR11M1P RP11-50B3.1 AC016831.3 RPS6KB2 ELOF1 CA5BP1 UBE2T WDR76 LIN9 TONSL OPN1SW
PAX6 PPIH PYCR3 RP11-552F3.12 KRT8P50 DCAF4L1 RP11-10A14.8 BCL2L12 MYBL2 IFT56 AC008914.1 JMJD4 RP11-346I3.2 LHB MZT2A LRWD1 IRAK1 SRM NHP2 CTD-2014N11.1 RAET1K EXOSC2 MELK DCTPP1 CDC20
DBF4B POP7 GINS1 RP1-95L4.3 TCOF1 RUMY4 YDJC SAFB LAGE3P1 FRS3 GTSE1 DPY19L2P5 RNF152P1 EMD TSSK5P RP11-461O14.3 TEFM OR2W6P MAD2L1 PGP GS1-393G12.13 CCDC28A-AS1 FEN1 POLR2F TIGD3
